resistance to chemicals: decreased (tetramethylammonium)
Nakaseomyces glabratus CBS 138, Candida Genome Database phenotype annotations

Parent terms: is a resistance to chemicals: decreased

Genes whose perturbation gives this phenotype (1):
- TRK1 (Trk1p): null, haploid, classical genetics PMID:27058598
